# ZBTB4 (zinc finger and BTB domain containing 4)

Organism: Homo sapiens
Source: ChEA3 tissue library, skin
Content: genes co-expressed with the factor in samples of this tissue

Co-expressed genes (300):
TIMP2, TRIM8, LAPTM4A, IRF2BPL, PCYT1A, GAS1, THBS2, LAMP1, ZBTB7A, CMIP, NFIX, DLG5, TMEM127, PLBD2, LRP10, DOK4, ARHGAP23, GOLPH3, SAP30L, NPTN, RAB5B, KIF13A, XG, RAB6A, FOSL2,
STK24, TUSC1, FIBIN, SIPA1L3, MAN2B2, SH3D19, RAB7A, RALA, RAI2, APCDD1, BCL6, TOB2, CD9, JDP2, MKRN1, METRNL, RNF11, RAB10, NDFIP1, RAB14, KIF1C, SKI, PPP3CB, UBE4B, YTHDF1,
NATD1, LDLRAD3, KDSR, MIR1199, MTSS2, CREBBP, RETREG2, SNX33, SLC22A3, OTUD1, SIRPA, GRINA, TWIST2, PPP1R14C, UBE2E2, TFAP2A, KDM2A, SLC7A1, UBP1, SH3BP2, FOXQ1, GAL3ST4, PEA15, CCL14, PCDHB4,
SNX3, CYB5R3, RAD23B, EHD2, TUFT1, PROM2, JUND, RAB11FIP5, MEF2D, ITM2B, CCL15-CCL14, CD1A, TLE5, BPIFC, AXIN2, ADGRA2, RP11-569G9.7, ISLR, PDCD4, CLDN8, NPY1R, ARHGEF35, PGRMC2, BCL9L, POLR2M,
MTMR11, LSM14A, RERGL, CHPT1, SCAMP4, SIAH1, ELL, PIP5K1C, TFE3, MAP4K5, A4GALT, ID4, RAB3D, CTNNBIP1, YTHDC1, CD1E, HEXIM1, VASN, RRAGA, KLF11, RAB1A, SLC22A5, MBD6, TNFRSF13C, KLF5,
BRI3, TMEM9B, ZFAND3, HIPK1, PCDHGA11, FBLN1, ZNF865, GJA1, TGFBR3, SASH1, TPP1, YPEL2, BTC, CLEC2A, TSPAN13, CRTC3, RAB40B, SAMD4B, ACBD3, MLLT1, ZBTB18, CH507-9B2.9, ZMIZ1, PNMA1, SLAIN2,
TNFSF12, WBP1L, TNFRSF1A, PHYHIPL, CTDSP2, PREPL, RAC1, SORBS3, MMP2, CCDC152, GCH1, ZDHHC1, GLTP, PCMTD1, AFF1, CEBPB, YBX3, GRN, UNC5CL, PID1, BCL11B, SPSB1, MYLK4, MAF, WIPF2,
MRC2, MMP14, DLGAP4, SGPP1, CLDN23, NUDT4, CPEB2, HGSNAT, PCDHB10, RAB3IL1, CLINT1, CDIPT, GIPC2, CCDC6, PPP1R2, AC025335.1, EPPK1, CIC, SULT1E1, ZER1, FBLN7, PSMD5, KRT77, TFAP2C, NCCRP1,
KANK2, PATL1, GRHL2, TMPRSS11GP, PRELP, RP11-35D5.4, CERCAM, CLCN3, RNF149, SEC16B, SMG7, GJD3, CDC37L1, LRATD1, MDFIC, SLC49A4, AP2A1, HOXA7, AADACL2, STAU1, CLIP2, NDST1, EVI5L, CCNK, EMP1,
NUCB1, NFIC, COL6A2, RP11-452N17.1, IRS1, MTND6P21, PERP, TMEM184B, C11orf71, EPN1, EPAS1, PEX11B, ASAP2, CLPX, CUL4A, PTPN21, AC109829.1, MAFB, ENDOU, PACS1, TMEM50A, PTGS1, SRRM1, GABARAPL2, BTBD16,
INF2, GTF2IP1, XK, ANGPTL5, AQP3, LTBP2, ZNF273, HTRA1, OSBPL5, ATN1, RABL2A, CALCOCO1, FBLN2, HAL, WIF1, MTATP6P26, SPPL3, MEAF6, LRRC1, TANC1, KLRF2, SMARCA2, PTGDR, FAM153A, COL6A1,
NFATC4, KMT2E, SCARF2, PDGFRB, PCDHGB7, PPP1R9B, KLHDC2, MAMDC2, MYB, BRD3OS, MTMR1, SNX9, LMBRD1, MAL2, ZFP36L1, PLEKHF2, CD81, CD248, TET3, HNRNPA0, MRFAP1L1, RTN4, DYNC1LI2, TBC1D17, GPR137B
